Organism: Homo sapiens
Source: Harmonizome dataset GAD Gene-Disease Associations
Set type: disease
Association: gene-disease associations curated from genetic association studies
Measurement: genetic association by data aggregation from genome-wide association and other genetic association studies

Genes (17):
- CYP17A1 (cytochrome P450 family 17 subfamily A member 1)
- CYP1A2 (cytochrome P450 family 1 subfamily A member 2)
- CYP2D6 (cytochrome P450 family 2 subfamily D member 6 (gene/pseudogene))
- CYP3A4 (cytochrome P450 family 3 subfamily A member 4)
- CYP3A5 (cytochrome P450 family 3 subfamily A member 5)
- DRD2 (dopamine receptor D2)
- DRD3 (dopamine receptor D3)
- DRD4 (dopamine receptor D4)
- GSTM1 (glutathione S-transferase mu 1)
- GSTT1 (glutathione S-transferase theta 1)
- HTR2A (5-hydroxytryptamine receptor 2A)
- HTR2C (5-hydroxytryptamine receptor 2C)
- NR4A1 (nuclear receptor subfamily 4 group A member 1)
- PGP (phosphoglycolate phosphatase)
- SLC6A4 (solute carrier family 6 member 4)
- SOD2 (superoxide dismutase 2)
- TPH1 (tryptophan hydroxylase 1)

Set: tardive dyskinesia
the involuntary movements are tardive, meaning they have a slow or belated onset (Human Phenotype Ontology, HP_0040141)
